BBSome binding (GO:0062063)
Homo sapiens, miEAA, GO Annotations indirect mature

microRNAs (4):
hsa-miR-99b-3p, hsa-let-7b-5p, hsa-let-7e-5p, hsa-miR-124-3p
